Rib exostoses
Homo sapiens, Human Phenotype Ontology gene annotations

Multiple circumscribed bony excrescences located in the ribs.

Identifier: HP:0000896
Parent terms: is a Abnormal rib morphology; is a Exostoses

Genes with this phenotype in their diseases (4):
- EXT1 (exostosin glycosyltransferase 1): Multiple osteochondromas (ORPHA:321, very rare); exostoses, multiple, type 1 (OMIM:133700)
- CHD6 (chromodomain helicase DNA binding protein 6): Hallermann-Streiff syndrome (ORPHA:2108, very frequent)
- EXT2 (exostosin glycosyltransferase 2): Multiple osteochondromas (ORPHA:321, very rare); exostoses, multiple, type 2 (OMIM:133701)
- AKT1 (AKT serine/threonine kinase 1): Proteus syndrome (ORPHA:744, frequent)
